# B800-820 antenna complex

Organism: Homo sapiens
Source: Enrichr library Jensen COMPARTMENTS
Set type: proteins located in a subcellular compartment
Resource: http://compartments.jensenlab.org/

Genes (53):
ACSS2 NR1H3 SEM1 DGAT1 SERPINH1 GGT1 ITM2B FKBP10 AP2M1 HTN3 SGTA COL7A1 FASN DDC FYRD1 INSIG1 PPARD NCLN PLOD3 FABP3 LPIN1 VPS33B ACSL1 HLA-A NPTXR
THRB AP1M2 LUM TNXB LIPE SHBG RXRA GGT2P PRDM10 ACACA INSR SEC62 BGN POLI ADIPOQ VIPAS39 COLGALT1 FHL2 MBL2 PLOD1 FBN1 C4A PLOD2 GGPS1 DAND5
FMOD HDC CHD7
